Set: Ankyloglossia
Species: Homo sapiens
Database: Enrichr library DisGeNET
Set type: genes associated with a disease
Resource: https://www.disgenet.org

Genes (9):
- FERMT1 (FERM domain containing kindlin 1)
- TBX22 (T-box transcription factor 22)
- FAM111A (FAM111 trypsin like peptidase A)
- ROR2 (ROR family WNT receptor 2)
- LGR5 (leucine rich repeat containing G protein-coupled receptor 5)
- ETS1 (ETS proto-oncogene 1, transcription factor)
- NXN (nucleoredoxin)
- COL7A1 (collagen type VII alpha 1 chain)
- MMP1 (matrix metallopeptidase 1)
